renal agenesis
Homo sapiens, Harmonizome dataset HPO Gene-Disease Associations

Link: http://compbio.charite.de/hpoweb/showterm?id=HP:0000104
Set type: phenotype
Association: gene-phenotype associations by mapping disease genes to disease phenotypes
Measurement: association by data aggregation

Genes (39):
- EYA1 (EYA transcriptional coactivator and phosphatase 1)
- PUF60 (poly(U) binding splicing factor 60)
- ITGA8 (integrin subunit alpha 8)
- RPL26 (ribosomal protein L26)
- SALL4 (spalt like transcription factor 4)
- FANCB (FA complementation group B)
- CHD7 (chromodomain helicase DNA binding protein 7)
- FANCE (FA complementation group E)
- HNF1B (HNF1 homeobox B)
- INSL3 (insulin like 3)
- TFAP2A (transcription factor AP-2 alpha)
- FANCA (FA complementation group A)
- FANCC (FA complementation group C)
- ATRX (ATRX chromatin remodeler)
- FGFR2 (fibroblast growth factor receptor 2)
- HOXD13 (homeobox D13)
- RET (ret proto-oncogene)
- TP63 (tumor protein p63)
- SEMA3E (semaphorin 3E)
- PTPN11 (protein tyrosine phosphatase non-receptor type 11)
- MKS1 (MKS transition zone complex subunit 1)
- TBX1 (T-box transcription factor 1)
- FGFR3 (fibroblast growth factor receptor 3)
- WNT4 (Wnt family member 4)
- PHGDH (phosphoglycerate dehydrogenase)
- TBC1D24 (TBC1 domain family member 24)
- ANOS1 (anosmin 1)
- RXFP2 (relaxin family peptide receptor 2)
- FANCD2 (FA complementation group D2)
- DHCR7 (7-dehydrocholesterol reductase)
- GDF6 (growth differentiation factor 6)
- MBTPS2 (membrane bound transcription factor peptidase, site 2)
- SF3B4 (splicing factor 3b subunit 4)
- LRP4 (LDL receptor related protein 4)
- PAX2 (paired box 2)
- FGF10 (fibroblast growth factor 10)
- PROKR2 (prokineticin receptor 2)
- KCTD1 (potassium channel tetramerization domain containing 1)
- WNT3 (Wnt family member 3)
